Organism: Homo sapiens
Source: Harmonizome dataset COMPARTMENTS Curated Protein Localization Evidence Scores
Set type: cellular component
Association: protein-cellular component associations by integrating evidence from manual literature curation
Measurement: association by literature curation

Genes (11):
XRCC5, TERF2IP, TERF1, TERF2, TINF2, POT1, ACD, CTC1, XRCC6, TERT, STN1

Gene set: nuclear telomere cap complex
A complex of DNA and protein located at the end of a linear chromosome in the nucleus that protects and stabilizes a linear chromosome. (Gene Ontology, GO_0000783)
